Organism: Mus musculus
Source: MSigDB 2026.2.Mm, GO biological process

Members (36):
- Abcc1 (ATP-binding cassette, sub-family C member 1)
- Abcc10 (ATP-binding cassette, sub-family C member 10)
- Alox12 (arachidonate 12-lipoxygenase)
- Alox5 (arachidonate 5-lipoxygenase)
- Alox5ap (arachidonate 5-lipoxygenase activating protein)
- Camp (cathelicidin antimicrobial peptide)
- Cyp4a10 (cytochrome P450, family 4, subfamily a, polypeptide 10)
- Cyp4a12a (cytochrome P450, family 4, subfamily a, polypeptide 12a)
- Cyp4a12b (cytochrome P450, family 4, subfamily a, polypeptide 12B)
- Cyp4a14 (cytochrome P450, family 4, subfamily a, polypeptide 14)
- Cyp4a29 (cytochrome P450, family 4, subfamily a, polypeptide 29)
- Cyp4a30b (cytochrome P450, family 4, subfamily a, polypeptide 30b)
- Cyp4a31 (cytochrome P450, family 4, subfamily a, polypeptide 31)
- Cyp4a32 (cytochrome P450, family 4, subfamily a, polypeptide 32)
- Cyp4f13 (cytochrome P450, family 4, subfamily f, polypeptide 13)
- Cyp4f14 (cytochrome P450, family 4, subfamily f, polypeptide 14)
- Cyp4f15 (cytochrome P450, family 4, subfamily f, polypeptide 15)
- Cyp4f18 (cytochrome P450, family 4, subfamily f, polypeptide 18)
- Cyp4f40 (cytochrome P450, family 4, subfamily f, polypeptide 40)
- Dpep1 (dipeptidase 1)
- Dpep2 (dipeptidase 2)
- Fcer1a (Fc receptor, IgE, high affinity I, alpha polypeptide)
- Ggt5 (gamma-glutamyltransferase 5)
- Ighe (Immunoglobulin heavy constant epsilon)
- Lta4h (leukotriene A4 hydrolase)
- Ltc4s (leukotriene C4 synthase)
- Mgst2 (microsomal glutathione S-transferase 2)
- Mgst3 (microsomal glutathione S-transferase 3)
- Ncf1 (neutrophil cytosolic factor 1)
- Pla2g4a (phospholipase A2, group IVA (cytosolic, calcium-dependent))
- Pla2g5 (phospholipase A2, group V)
- Prg3 (proteoglycan 3)
- Ptgr1 (prostaglandin reductase 1)
- Syk (spleen tyrosine kinase)
- Tlr2 (toll-like receptor 2)
- Tlr4 (toll-like receptor 4)

Gene list: GOBP_LEUKOTRIENE_METABOLIC_PROCESS
leukotriene metabolic process
Exact source: GO:0006691
